# COVID-19

Organism: Saccharomyces cerevisiae S288C
Source: Alliance of Genome Resources disease annotations
Evidence codes: IEA electronic annotation

A Coronavirus infectious disease that is characterized by fever, cough and shortness of breath and that has material basis in Severe acute respiratory syndrome coronavirus 2 (SARS-CoV-2), a subtype of Betacoronavirus pandemicum.

Associated genes (2):
- GTT2 (glutathione transferase GTT2): implicated via orthology, IEA based on GSTT1 (Hsa)
- PEP4 (proteinase A): marker via orthology, IEA based on CTSD (Hsa)

Identifier: DOID:0080600
Synonyms: 2019-nCoV infection; 2019 Novel Coronavirus (2019-nCoV); COVID19; SARS-CoV-2 infection
Parent terms: is a Coronavirus infectious disease
